Cell type: Regulatory T(Treg) cell, Bone marrow
Species: Homo sapiens
Database: CellMarker 2.0
Cell Ontology: CL:0000815
Papers: Single-cell transcriptomic analysis reveals disparate effector differentiation pathways in human T reg compartment. Nature communications 2021 (PMID 34162888)
Tissue: Bone marrow
Condition: normal

Marker genes (7):
- CTLA4 (cytotoxic T-lymphocyte associated protein 4): experiment (PMID 34162888)
- IKZF2 (IKAROS family zinc finger 2): experiment (PMID 34162888)
- TIGIT (T cell immunoreceptor with Ig and ITIM domains): experiment (PMID 34162888)
- CD45RA: experiment (PMID 34162888)
- FOXP3 +: experiment (PMID 34162888)
- IL10RA (interleukin 10 receptor subunit alpha): experiment (PMID 34162888)
- IL2RA (interleukin 2 receptor subunit alpha): experiment (PMID 34162888)
